Curated Gene Ontology annotations of one organism
Evidence codes: EXP inferred from experiment; IDA direct assay

caffeine oxidase activity (molecular function, GO:0034875)
- cdhB (Caffeine dehydrogenase subunit beta): enables, EXP PMID:17981969
- cdhA (Caffeine dehydrogenase subunit alpha): enables, EXP PMID:17981969
- cdhC (Caffeine dehydrogenase subunit gamma): enables, EXP PMID:17981969

oxidoreductase activity (molecular function, GO:0016491)
- cdhB: enables, IDA PMID:17981969
- cdhA: enables, IDA PMID:17981969
- cdhC: enables, IDA PMID:17981969

Organism: Pseudomonas sp. CBB1
